Organism: Mus musculus
Source: Gene Ontology annotations
Aspect: molecular function
Evidence codes: IEA electronic annotation; ISO sequence orthology; ISS sequence or structural similarity

Genes annotated directly (3):
- Srd5a1 (steroid 5 alpha-reductase 1): enables, IEA; ISS; ISO
- Srd5a2 (steroid 5 alpha-reductase 2): enables, IEA; ISS; ISO
- Srd5a3 (steroid 5 alpha-reductase 3): enables, IEA; ISS; ISO

GO term: 3-oxo-5-alpha-steroid 4-dehydrogenase (NADP+) activity
Catalysis of the reaction: 3-oxo-5alpha-steroid + NADP+ = a 3-oxo-delta(4)-steroid + H+ + NADPH.
Identifier: GO:0047751
Parent terms: is a 3-oxo-5-alpha-steroid 4-dehydrogenase activity; is a enone reductase activity
